hsa-miR-1296
Homo sapiens, Enrichr library TargetScan microRNA 2017

Set type: predicted targets of a microRNA
Resource: http://www.targetscan.org/

Genes (1376):
AAK1, AASS, ABAT, ABCC9, ABCD2, ABHD10, ABL1, ABL2, ABR, ACER3, ACKR2, ACKR3, ACTL10, ACVR2B, ADAM33, ADAMTS14, ADAMTS4, ADAMTS7, ADAMTSL4, ADARB2, ADAT2, ADCY9, ADCYAP1, ADGRA2, ADGRB1,
ADGRE2, ADGRL1, ADIPOR2, ADK, ADM2, ADPRM, AFF2, AGAP3, AGBL5, AGGF1, AGPAT4, AGPS, AHCYL2, AHRR, AKAP13, AKAP19, AKAP3, ALCAM, ALDH4A1, ALG9, ALKBH1, ALPL, AMOTL2, AMPD3, ANAPC2,
ANAPC7, ANGEL2, ANGPTL6, ANKMY2, ANKRD13A, ANKRD23, ANKRD24, ANKRD33B, ANKRD52, AP2B1, APLN, APLNR, APOL6, APPBP2, APPL1, AQP6, ARCN1, ARF3, ARHGAP28, ARHGAP40, ARHGAP44, ARHGEF10L, ARHGEF17, ARHGEF2, ARK2N,
ARL14EP, ARL17A, ARLN, ARMC6, ARMC8, ARNT, ARRB1, ASAP2, ASB7, ASPH, ASPNAT, ASXL2, ATAD1, ATCAY, ATF7, ATG9B, ATL2, ATOH8, ATP11B, ATP2B3, ATP6AP2, ATP6V1A, ATP8B2, ATXN7L3, AWAT2,
B3GALNT1, B3GALT5, B3GNT5, BAHD1, BAIAP2L1, BAP1, BCAP29, BCL11B, BCL2L1, BCL2L13, BCL2L15, BCL2L2, BDKRB2, BICRAL, BLOC1S2, BMP8A, BMPER, BNC2, BNIP3L, BRAP, BRF2, BRPF1, BRWD1, BTBD9, BTF3L4,
BTN3A1, C10orf88, C11orf86, C15orf32, C17orf67, C19orf25, C20orf202, C3orf18, C5orf15, C5orf63, C6orf132, C6orf89, C8orf33, CA13, CAAP1, CABP4, CACNA1C, CACNA1I, CACNA2D4, CACNB1, CACNG1, CADM1, CADPS2, CALHM1, CALN1,
CAMK2D, CAMK2G, CAMKMT, CAMKV, CAMSAP1, CANT1, CAPN5, CAPN6, CAVIN3, CBFB, CBS, CBX2, CBX5, CBX6, CCDC141, CCDC144NL, CCDC33, CCDC50, CCDC69, CCL22, CCNT2, CCR7, CD177, CD226, CD247,
CD300LB, CD300LG, CD34, CD3G, CD44, CD93, CDC40, CDC42EP4, CDCA5, CDH1, CDH16, CDH6, CDHR1, CDHR2, CDK19, CDK2, CDK6, CDKN2A, CDKN2B, CDON, CDS2, CDV3, CDY1, CDY1B, CECR2,
CELF3, CELF4, CELSR3, CENPBD1P, CEP85, CEPT1, CERT1, CFAP44, CFAP61, CFAP97D1, CFLAR, CGGBP1, CHD6, CHD8, CHERP, CHIT1, CHM, CHMP3, CHPF2, CHRDL1, CHRM1, CHRNA10, CHRNB4, CHST13, CHST3,
CHTF8, CILK1, CLDN11, CLDN19, CLDN2, CLEC12B, CLIC4, CLIP3, CLIP4, CLMN, CLSTN2, CLYBL, CNBP, CNGA3, CNST, CNTNAP2, CNTNAP3, CNTNAP3B, COG6, COL4A4, COL6A1, COL9A3, COPS2, COPZ1, COPZ2,
COQ7, COX11, COX20, CPD, CPM, CPSF6, CPT1A, CRACD, CREB3L2, CREB5, CRTC3, CRX, CRYL1, CSDC2, CSDE1, CSNK1G1, CSNK2A1, CSTF2T, CSTPP1, CTC1, CTCFL, CTDSPL, CTNND1, CTSD, CTU1,
CTXN2, CUX1, CWC22, CWC25, CXCL16, CXCL5, CXCR5, CYB5D1, CYCS, CYP4F2, CYP4V2, CYTH1, DARS1, DAZAP2, DBF4B, DBN1, DBX2, DCAF10, DCAF8, DCC, DCP1A, DCTN3, DCUN1D2, DCUN1D5, DDC,
DDHD2, DDIT4L, DDX6, DEF8, DELE1, DENND6B, DERL3, DHDDS, DHRSX, DHX35, DIS3L2, DLAT, DLG3, DMBX1, DNAJC14, DNAJC16, DNAJC30, DNAJC5, DOT1L, DPF2, DPYSL2, DPYSL5, DRC8, DSTN, DTNA,
DTWD2, EARS2, ECM2, ECPAS, EDA, EDN2, EFHD2, EFNB1, EFTUD2, EGFR, EGLN1, EGR2, EIF1, EIF2A, EIF3M, ELAC1, ELAPOR2, ELF3, ELOVL2, ELP5, EMB, ENHO, ENOPH1, ENOX2, ENPEP,
ENPP1, EP400, EPB41, EPB41L1, EPB41L4A, EPDR1, EPGN, EPM2AIP1, ERBB2, ERCC8, ERMN, ERV3-1, EVC, EXTL1, EYA3, F8A1, FAABTP, FAHD1, FAIM2, FAM114A2, FAM117A, FAM120A, FAM124A, FAM163A, FAM168B,
FAM20A, FAM20B, FAM229B, FAM32A, FAM53B, FAM53C, FANCA, FAXDC2, FBLN7, FBXL20, FBXL5, FBXO10, FBXO27, FBXO36, FBXO41, FBXO45, FBXW9, FCER1G, FCN2, FECH, FERMT1, FGD4, FGF11, FGFR1, FHL2,
FHL3, FIZ1, FLOT2, FMNL3, FNDC3B, FOSL1, FOXJ2, FOXP2, FOXP4, FRAT1, FRMD8, FRMPD4, FUT2, FUT4, FUT9, FYCO1, FYTTD1, GABRB2, GALNT10, GALNT17, GALNT4, GATAD2B, GCC1, GCK, GCSAM,
GFI1, GFOD2, GHR, GID4, GIMAP1, GIT1, GIT2, GJA3, GK5, GLYR1, GMCL1, GNAO1, GNB3, GNE, GNG2, GNL1, GPAM, GPATCH8, GPC6, GPR155, GPR3, GPR39, GPR55, GPR62, GPR85,
GPRIN2, GPSM1, GPX5, GRAP, GRHL2, GRK3, GRPEL1, GSE1, GSG1L, GSK3B, GTF2IRD2, GTF2IRD2B, GTF3C5, GTSE1, HAPSTR1, HDHD3, HDLBP, HEATR1, HECTD4, HECW2, HEXA, HHIPL1, HHLA2, HID1, HIF1AN,
HIGD2A, HIP1R, HK2, HLA-DPA1, HMG20A, HMGCR, HMOX2, HNRNPA0, HOMEZ, HOXA11, HOXA5, HOXC5, HRH3, HS6ST1, HTR2A, HTT, HYCC1, HYOU1, IBA57, IDH3G, IFFO1, IFITM5, IGDCC3, IGF2R, IKZF2,
IKZF4, IL18BP, IL1R1, IL1RAP, IL2RG, IL6ST, ING4, INHBE, INO80D, INPPL1, INSIG2, INTS2, IPMK, IPO9, IQGAP1, IQSEC1, IQSEC3, IRAK3, IRS1, ISY1, ITCH, ITGB3, ITGB8, ITK, ITPK1,
IVD, JCAD, JPH3, JPT1, JRK, JUP, KANSL2, KANSL3, KAT6B, KATNAL1, KBTBD6, KCMF1, KCNA1, KCNC1, KCND1, KCNH1, KCNJ11, KCNK10, KCNMA1, KCNN3, KCNQ3, KCNQ4, KCTD10, KCTD12, KCTD15,
KCTD5, KDM5A, KIAA0040, KIAA0319, KIAA0408, KIAA0513, KIAA0753, KIAA0930, KICS2, KIF3C, KIF5B, KIF5C, KLF16, KLHL28, KLHL3, KLHL31, KLHL8, KLLN, KMO, KMT2A, KMT2D, KRABD5, KRT35, KRT38, KRT74,
KRTAP11-1, KSR1, L2HGDH, LANCL3, LCLAT1, LCOR, LCORL, LCP1, LDLRAD2, LGI4, LIFR, LIN52, LINC02693, LINC02875, LIPG, LMAN2L, LMO3, LNX1, LONRF2, LPIN3, LPXN, LRATD2, LRP2BP, LRP4, LRPAP1,
LRRC59, LRRC75A, LRRC8B, LRRFIP2, LRRTM3, LTBR, LTO1, LUZP1, LUZP2, LYNX1, LYPD2, LYPD5, LZTFL1, LZTR1, LZTS2, MACIR, MAF, MAML3, MANF, MAP3K1, MAP3K13, MAP3K2, MAP3K21, MAPK1IP1L, MAPKBP1,
MAPRE1, MARCKSL1, MAST4, MAT2A, MATCAP1, MATN1, MBL2, MBLAC1, MBNL1, MBNL3, MBP, MCAT, MCCD1, MCM2, MCMDC2, MDGA2, MDM4, MEAK7, MED12L, MEF2C, MEF2D, MEGF11, MEGF8, MEX3A, MFN2,
MFRP, MGAT4B, MICAL3, MID1, MIEF2, MINK1, MKNK1, MLH3, MME, MMP24, MMP26, MNT, MOCS1, MPP2, MPRIP, MR1, MRE11, MRPL35, MRPL36, MRPL45, MRPS10, MRPS11, MRPS25, MRTFA, MS4A14,
MSANTD2, MSC, MTA1, MTCL3, MTF1, MTF2, MTPN, MTRF1L, MTRNR2L1, MTRNR2L10, MTRNR2L3, MTRNR2L4, MTRNR2L8, MTUS1, MTUS2, MUC4, MVD, MXD4, MYLK4, MYO10, MYO6, MYRF, MYSM1, MYT1, N4BP1,
NAA38, NAALADL1, NABP1, NACC1, NACC2, NANOS1, NAPB, NAPEPLD, NAT16, NATD1, NAV3, NBL1, NCBP3, NCKIPSD, NDE1, NDST1, NDUFB9, NEIL1, NEURL1, NEUROD4, NFAM1, NFASC, NFKB1, NFYA, NHLH1,
NHLRC2, NIBAN1, NINJ1, NIPAL4, NIPSNAP3A, NIPSNAP3B, NKAIN2, NKD1, NKPD1, NKTR, NKX2-1, NKX2-3, NLRC3, NLRX1, NOL3, NOTCH2, NOTO, NPTXR, NQO1, NR2C2, NR5A1, NRAS, NRCAM, NRG2, NRG3,
NRGN, NRM, NSD1, NSD2, NT5E, NTRK2, NUCKS1, NUDCD3, NUDT11, NUDT4, NUDT8, NUMA1, NUMBL, NUP210, NUP43, NUTM2D, NUTM2G, NWD1, NYX, OAF, ODAPH, OGA, OGG1, OPRM1, ORAI2,
OSBP2, OSBPL6, OSBPL9, OTUD3, OTULINL, OXCT1, OXTR, P2RY13, P2RY6, PABIR2, PABPC1L, PADI1, PAIP1, PALM2AKAP2, PAPPA, PARD3, PARP9, PATE4, PAX1, PAX7, PBRM1, PBX1, PCBP4, PCDH11X, PCDH11Y,
PCDH15, PCDHA9, PCDHB4, PCK2, PCMTD2, PCNX3, PCSK5, PCYT1B, PDE11A, PDE2A, PDE3B, PDE4A, PDE6D, PDIA3, PDPR, PDXK, PDZK1IP1, PEAK1, PELI2, PEX13, PEX5, PGBD5, PGR, PHACTR2, PHC3,
PHF20, PHF21A, PHF24, PHF8, PHKB, PHLDA1, PIK3R5, PIN4, PIP4K2A, PIP4K2C, PIRT, PITPNA, PITX3, PKD2, PKIB, PKLR, PKNOX2, PLA2G3, PLA2G4E, PLA2G4F, PLAG1, PLAGL2, PLBD2, PLCB3, PLCD1,
PLCXD1, PLCXD3, PLD2, PLEK, PLEKHA8, PLEKHB1, PLEKHG4B, PLEKHM3, PLEKHO2, PLP1, PLP2, PLXNA2, PLXNA3, PLXNA4, PMPCB, PNMA5, PNP, PNPLA1, PNPLA2, PNPLA3, POC1B-GALNT4, PODNL1, POFUT2, POGLUT1, POLA1,
POLR2C, POLR3H, POT1, PPIL2, PPM1A, PPM1B, PPM1F, PPM1H, PPP1R11, PPP1R14C, PPP1R8, PPP1R9B, PPP2R1B, PPP2R5A, PPP4R1, PRICKLE1, PRIMA1, PRKAA2, PRKCB, PRKRIP1, PRMT2, PRMT2IP, PRPSAP1, PRR23C, PRR34,
PRSS8, PRXL2B, PSAPL1, PSMA5, PSMC2, PSMD9, PTAR1, PTCD3, PTCH1, PTCHD1, PTGDR, PTGER2, PTGES3, PTGFRN, PTPDC1, PTPN11, PTPN14, PTPRN2, PUM2, PUSL1, RAB10, RAB15, RAB22A, RAB6B, RAC1,
RAD18, RAD50, RALGAPA2, RANBP10, RANBP17, RAPGEF3, RAPH1, RARRES1, RASD2, RASGEF1A, RASGRF1, RASSF8, RB1, RBL1, RCBTB1, RCOR3, RD3, REEP2, REG4, RELT, REPS2, REX1BD, RFLNB, RFX5, RGS18,
RHOG, RHOQ, RHPN1, RIMKLA, RIMS2, RIPK2, RNF103-CHMP3, RNF115, RNF123, RNF150, RNF169, RNF180, RNF187, RNF20, RNF40, RNF43, RNMT, ROBO4, RPL13A, RPL22L1, RPL27A, RPP25, RPS6KA3, RPS6KA6, RRAGD,
RSAD2, RSPO2, RUBCNL, RUNDC1, RUNX1T1, RUNX3, RUSF1, S100PBP, S1PR3, S1PR5, SACK1C, SAMD10, SARAF, SASH3, SATB2, SBF1, SBSPON, SCAI, SCARA5, SCCPDH, SCGB3A2, SCN5A, SCN7A, SCRN1, SCUBE2,
SDK2, SEC14L3, SEC16B, SEMA4D, SEMA4F, SEPTIN2, SEPTIN6, SERTM1, SESTD1, SETDB1, SEZ6L2, SF3B2, SF3B3, SFPQ, SFRP1, SFRP4, SFRP5, SFT2D3, SGPL1, SGSM2, SGTA, SH3GL1, SH3PXD2B, SH3TC2, SHANK2,
SHANK3, SHC3, SHCBP1, SHISA4, SIAE, SIK3, SIM1, SIRAL1, SIRAL2, SIX1, SKP1, SLC12A4, SLC15A2, SLC15A3, SLC16A12, SLC16A2, SLC17A4, SLC1A1, SLC1A4, SLC22A11, SLC22A23, SLC22A5, SLC22A7, SLC23A3, SLC24A2,
SLC25A2, SLC25A28, SLC25A4, SLC25A42, SLC26A1, SLC2A1, SLC2A13, SLC2A4, SLC30A6, SLC30A8, SLC35A5, SLC35B4, SLC35C1, SLC38A5, SLC39A3, SLC39A8, SLC41A1, SLC46A1, SLC4A1, SLC5A2, SLC5A5, SLC66A1LP, SLC6A15, SLC6A6, SLC7A10,
SLC7A6, SLC9A9, SLC9B2, SLCO2B1, SLFN11, SLFN13, SLU7, SMAD2, SMAD5, SMARCC2, SMARCD1, SMIM12, SMPD3, SMYD1, SNRNP48, SNX15, SNX27, SNX29, SOCS4, SON, SORT1, SOX10, SOX21, SOX5, SP1,
SP140, SPATA13, SPATA18, SPATA20, SPATA33, SPECC1L, SPIN3, SPIRE1, SPIRE2, SPMIP8, SPPL2B, SPPL3, SPRED3, SPRY3, SPTBN4, SPTLC2, SRD5A1, SRPK1, SRRM4, SRSF2, SRSF8, SSBP2, SSR1, ST8SIA2, STEAP2,
STK16, STK17B, STK35, STOML1, STON1-GTF2A1L, STPG4, STRBP, STRN, STUM, SULT1C2, SUN2, SUSD5, SUSD6, SUV39H1, SYN1, SYN2, SYNDIG1L, SYNGAP1, SYT3, SYT6, SYT7, SZRD1, TAB2, TACR1, TAF4B,
TAF5L, TAL1, TAT, TATDN2, TBATA, TBC1D12, TBC1D22A, TBC1D25, TBC1D8, TBKBP1, TBR1, TBX21, TC2N, TCIM, TCN2, TEP1, TES, TESK2, TEX15, TEX261, TFEC, TGDS, TGFA, THEM6, TIAM1,
TIGAR, TIMM17A, TIPE1, TJP1, TLCD2, TLCD4, TLL2, TLR5, TMBIM1, TMBIM6, TMCO6, TMED10, TMED7, TMEM105, TMEM116, TMEM120B, TMEM138, TMEM154, TMEM167A, TMEM169, TMEM200B, TMEM203, TMEM214, TMEM220, TMEM242,
TMEM255A, TMEM26, TMEM267, TMEM43, TMEM86A, TMEM92, TMEM94, TMIE, TMUB2, TNFAIP1, TNFRSF12A, TNFRSF25, TNFSF8, TNNI1, TNS4, TOLLIP, TOMM40L, TOX3, TP53INP2, TPD52L2, TPGS2, TPI1, TPM3, TRAK2, TRAPPC6A,
TRIL, TRIM14, TRIM2, TRIM25, TRIM26, TRIM29, TRIM35, TRIM58, TRIM59, TRIP12, TRMT10A, TRPC4AP, TRPC5, TRPM3, TSC1, TSHZ2, TSPAN11, TSPAN14, TSPAN4, TSPEAR, TSPO2, TSPYL1, TSPYL4, TSTD2, TTC23,
TTC28, TTC33, TTC7A, TTLL2, TUBB4A, TUBG2, TUFT1, TVP23A, TXNDC5, TYRO3, UBAP2L, UBE2A, UBE2H, UBE2QL1, UBE2R2, UBE2Z, UBQLN2, UFM1, UGT3A1, UNC119, UNC5CL, UROC1, USP13, USP14, USP35,
USP36, USP37, USP40, USP47, UST, UTP23, VANGL1, VAPB, VASH1, VASN, VAT1, VAX1, VEZF1, VKORC1, VMA12, VMAC, VPS13B, VPS13C, VPS36, VPS37A, VPS37C, VPS53, VWA3A, VWDE, VXN,
WASF2, WASHC4, WBP1L, WDHD1, WDR45, WIPF2, WIPF3, WNK1, WNT3A, WNT5B, WNT8B, WWC2, XAF1, XPA, XPR1, XRCC2, XRCC6, XRRA1, YOD1, ZBED1, ZBTB24, ZBTB39, ZBTB4, ZBTB40, ZBTB5,
ZBTB8A, ZC3HAV1, ZCCHC18, ZCCHC3, ZDHHC18, ZDHHC3, ZDHHC9, ZFAND2B, ZFHX3, ZFP3, ZFP36L1, ZFP36L2, ZFP90, ZFTA, ZKSCAN3, ZMAT3, ZNF148, ZNF195, ZNF24, ZNF26, ZNF266, ZNF280B, ZNF319, ZNF322, ZNF346,
ZNF362, ZNF395, ZNF439, ZNF470, ZNF488, ZNF514, ZNF517, ZNF519, ZNF521, ZNF578, ZNF615, ZNF623, ZNF638, ZNF689, ZNF704, ZNF705A, ZNF705D, ZNF740, ZNF783, ZNF81, ZNF850, ZNF91, ZNFX1, ZPLD1, ZSCAN31,
ZW10
